Microphthalmia, Lenz type ORPHA:568
Homo sapiens, Enrichr library Orphanet Augmented 2021

Set type: genes associated with a disease
Resource: http://www.orphadata.org/

Genes (102):
- HCFC1 (host cell factor C1)
- IPO4 (importin 4)
- TCOF1 (treacle ribosome biogenesis factor 1)
- SF3B4 (splicing factor 3b subunit 4)
- TIMELESS (timeless circadian regulator)
- SMARCB1 (SWI/SNF related BAF chromatin remodeling complex subunit B1)
- CDC45 (cell division cycle 45)
- HNRNPAB (heterogeneous nuclear ribonucleoprotein A/B)
- CAD (carbamoyl-phosphate synthetase 2, aspartate transcarbamylase, and dihydroorotase)
- SF3A1 (splicing factor 3a subunit 1)
- SETD1A (SET domain containing 1A, histone lysine methyltransferase)
- SARS2 (seryl-tRNA synthetase 2, mitochondrial)
- EMD (emerin)
- UBE2S (ubiquitin conjugating enzyme E2 S)
- EFTUD2 (elongation factor Tu GTP binding domain containing 2)
- HNRNPUL1 (heterogeneous nuclear ribonucleoprotein U like 1)
- RNASEH2A (ribonuclease H2 subunit A)
- SNRPB (small nuclear ribonucleoprotein polypeptides B and B1)
- BOP1 (BOP1 ribosomal biogenesis factor)
- PRMT1 (protein arginine methyltransferase 1)
- KIF22 (kinesin family member 22)
- POLD1 (DNA polymerase delta 1, catalytic subunit)
- RBM10 (RNA binding motif protein 10)
- TEDC2 (tubulin epsilon and delta complex 2)
- RBM42 (RNA binding motif protein 42)
- TRIM28 (tripartite motif containing 28)
- PA2G4 (proliferation-associated 2G4)
- FARSA (phenylalanyl-tRNA synthetase subunit alpha)
- CDT1 (chromatin licensing and DNA replication factor 1)
- KRI1 (KRI1 homolog)
- PARP1 (poly(ADP-ribose) polymerase 1)
- SMPD4 (sphingomyelin phosphodiesterase 4)
- ABCF1 (ATP binding cassette subfamily F member 1)
- LAS1L (LAS1 like ribosome biogenesis factor)
- BCOR (BCL6 corepressor)
- NAA10 (N-alpha-acetyltransferase 10, NatA catalytic subunit)
- WDR5 (WD repeat domain 5)
- MYBBP1A (MYB binding protein 1a)
- ATAD3A (ATPase family AAA domain containing 3A)
- TUFM (Tu translation elongation factor, mitochondrial)
- NOLC1 (nucleolar and coiled-body phosphoprotein 1)
- NONO (non-POU domain containing octamer binding)
- TRMT1 (tRNA methyltransferase 1)
- NUP188 (nucleoporin 188)
- SSRP1 (structure specific recognition protein 1)
- NOP2 (NOP2 nucleolar protein)
- VARS1 (valyl-tRNA synthetase 1)
- TWNK (twinkle mtDNA helicase)
- RPS2 (ribosomal protein S2)
- CHERP (calcium homeostasis endoplasmic reticulum protein)
- DDX39A (DExD-box helicase 39A)
- HROB (homologous recombination factor with OB-fold)
- MAZ (MYC associated zinc finger protein)
- MYBL2 (MYB proto-oncogene like 2)
- PPM1G (protein phosphatase, Mg2+/Mn2+ dependent 1G)
- PPRC1 (PPARG related coactivator 1)
- RRP1B (ribosomal RNA processing 1B)
- TUBG1 (tubulin gamma 1)
- SF3A2 (splicing factor 3a subunit 2)
- BCL2L12 (BCL2 like 12)
- CLPP (caseinolytic mitochondrial matrix peptidase proteolytic subunit)
- CCDC86 (coiled-coil domain containing 86)
- RNPS1 (RNA binding protein with serine rich domain 1)
- TMEM201 (transmembrane protein 201)
- DDX54 (DEAD-box helicase 54)
- MDH2 (malate dehydrogenase 2)
- SNRPA (small nuclear ribonucleoprotein polypeptide A)
- SRRT (serrate, RNA effector molecule)
- ZNF598 (zinc finger protein 598, E3 ubiquitin ligase)
- ILF3 (interleukin enhancer binding factor 3)
- MRPL37 (mitochondrial ribosomal protein L37)
- CCDC137 (coiled-coil domain containing 137)
- MCM3 (minichromosome maintenance complex component 3)
- EIF5A (eukaryotic translation initiation factor 5A)
- PRCC (proline rich mitotic checkpoint control factor)
- RECQL4 (RecQ like helicase 4)
- SRM (spermidine synthase)
- PDCD2L (programmed cell death 2 like)
- SF3B2 (splicing factor 3b subunit 2)
- NUP62 (nucleoporin 62)
- MCM7 (minichromosome maintenance complex component 7)
- RANBP1 (RAN binding protein 1)
- USP39 (ubiquitin specific peptidase 39)
- NOC4L (nucleolar complex associated 4 homolog)
- CHTF18 (chromosome transmission fidelity factor 18)
- MRPS34 (mitochondrial ribosomal protein S34)
- GTF3C5 (general transcription factor IIIC subunit 5)
- NOC2L (NOC2 like nucleolar associated transcriptional repressor)
- HGH1 (HGH1 cochaperone)
- MRPS2 (mitochondrial ribosomal protein S2)
- TRAIP (TRAF interacting protein)
- RPL8 (ribosomal protein L8)
- DKC1 (dyskerin pseudouridine synthase 1)
- ALYREF (Aly/REF export factor)
- FBL (fibrillarin rRNA 2'-O-methyltransferase)
- MCM2 (minichromosome maintenance complex component 2)
- PTBP1 (polypyrimidine tract binding protein 1)
- SUV39H1 (SUV39H1 histone lysine methyltransferase)
- CHAF1A (chromatin assembly factor 1 subunit A)
- LMNB2 (lamin B2)
- MRPL4 (mitochondrial ribosomal protein L4)
- RCC1 (regulator of chromosome condensation 1)
